Transcription factor: BAZ2A (bromodomain adjacent to zinc finger domain 2A)
Species: Homo sapiens
Database: ChEA3 tissue library, urinary
Content: genes co-expressed with the factor in samples of this tissue

Co-expressed genes (300):
EP400, SRCAP, POM121, POLR2A, SRRM2, ZNF592, POM121C, PHF8, GGA3, GPATCH8, TRRAP, SEC16A, MED12, PRRC2B, GBF1, KMT2D, BCORL1, HCFC1, PRPF8, HTT, PRRC2A, PPRC1, SETD1A, MAML1, SPEN,
ZNF318, ATXN2L, ZNF142, SUPT6H, LARP1, BCOR, NCOA6, FBRS, YLPM1, MDC1, CNOT1, CDK12, BRD2, HUWE1, PI4KA, SP1, TTLL4, SETD1B, SIN3A, EP300, ANKRD52, HNRNPUL1, KDM5C, SNRNP200, DENND4B,
CHERP, KHSRP, MED1, CNOT3, GCN1, ANKHD1-EIF4EBP3, KDM3B, UBE2O, CREBBP, CABIN1, ZNF317, CCDC97, NFYA, WASF2, PLAGL2, TAF4, ZBED4, ZNF687, ZC3H4, ATP2A2, CPSF7, DIDO1, RP11-261C10.7, SF3A1, GRID2IP,
FOXG1, NUP214, PRR12, AGAP3, RAVER1, ASXL1, LLNLR-304A6.2, USP36, ENTREP3, RP11-206L10.2, EIF4G3, SYMPK, SREBF2, ZNF646, MTMR1, CRAMP1, GTPBP1, UBAP2L, PRRC2C, BAG6, BRD4, TLE3, GSE1, OCRL, ZNF384,
SBF1, TENT4A, UBN1, ZNF282, SLC7A1, RP11-384K6.6, MTSS2, DLX2, DHX34, TBX1, DROSHA, SAP130, TET3, ZCCHC14, ATXN7L3, SF1, SCAF8, ILF3, SRRM1, FAM193A, ANGEL1, STK35, ZNF783, KMT2B, ELK1,
OTX1, INCENP, PRR14, FBXO41, MED26, PIP5K1A, FASN, DOT1L, CSNK1E, SMG7, KHNYN, WNK2, CDT1, CARM1, RPRD2, UBR4, SETD5, UBP1, CCNK, KAT2A, ASIC1, UBQLN2, MED14, DLG5, KDM4B,
SP9, FOXRED2, RAI1, TFAP2A, SIN3B, CHD8, AC006014.7, PABIR2, MADD, RREB1, ZNF777, SMARCC2, NCAPD2, NFRKB, SUGP2, EDC3, ZBTB39, NBEAL2, DLX4, DHX8, EN2, CNNM4, DCAF1, WIZ, ZNF746,
YBX3, TAB2, BICRA, DNAAF5, BRSK2, PTPN23, ACIN1, UTF1, MORC2, PI4KB, KDM3A, PKD1P1, CRKL, SEC24C, FOXM1, PTPRU, IGHMBP2, MRTFA, ZXDC, GTPBP2, ZZEF1, BSN, ADAR, CHAMP1, PRMT2IP,
NSD1, TICRR, PDX1, DNMT1, CMTR1, SKI, ACACA, CSNK1D, UBQLN4, NPEPPS, LLGL1, CSK, HTR6, PTPRS, IGF1R, INTS1, TP53, RCOR1, IGF2BP1, NKX2-5, TIMELESS, NCOR2, MBD6, PRICKLE3, GATAD2B,
TP73, EPOP, EIF3A, TMEM201, SPPL3, ZNF512B, MKI67, CASC3, NUP98, CIC, USP22, RP11-274B21.4, ZNF296, NUP188, MSL1, PPP6R1, PIK3R2, FOXO3B, XPO7, POLR1A, RPTOR, POLG, KDM2A, EIF4G1, BRWD3,
TMEM94, ZKSCAN8, GYS1, RFX7, SMCR8, NCAPD3, ADNP, FOXC1, SMC1A, SNAPC4, ARID1A, FOXB1, KCNC1, WAC, TATDN2, PRRT4, TRAF3, GATAD2A, CASKIN1, TTI1, PHF2, GANAB, BRPF1, ANKHD1, E2F8,
REPS1, PCNX3, FOXJ2, LATS1, MAU2, CIZ1, ZNF217, POLE, FOXK1, BAZ1B, RBM12, MNX1, STRN4, ETV3, HIC2, PIAS3, ZMYND8, RBM33, FTH1P15, CAD, LBX1, TNRC18, MT-ND5, GS1-184P14.2, CERS1
